GO term: L-kynurenine transmembrane transport
Species: Macaca mulatta
Database: Gene Ontology annotations
Description: The directed movement of L-kynurenine across a membrane.
Identifier: GO:0140924
Parent terms: is a L-alpha-amino acid transmembrane transport
Aspect: biological process
Evidence codes: IEA electronic annotation

Genes annotated directly (1):
- SLC7A11 (solute carrier family 7 member 11): involved in, IEA
